Organism: Homo sapiens
Source: Enrichr library PFOCR Pathways 2023
Set type: genes read from a pathway figure of a published paper
Resource: https://pfocr.wikipathways.org/

Genes (10):
ACP3, CDH1, DMBT1, MMP20, MMP9, MUC16, PTTG2, SLAMF1, USP6, ZNF331

Set: PMC3532379 F3
Study: PMC3532379
